Organism: Homo sapiens
Source: ChEA3, GTEx co-expression library
Content: the 300 genes whose expression follows the factor's most closely across GTEx samples

Co-expressed genes (300):
PART1 ANTXR2 ARHGEF25 LSM11 CHRM3 KCNB1 CPNE4 KCNMA1 CBX6 CAMK2G FAXC KCNB2 COL4A5 LRFN5 AFF3 CACNB2 PELI3 COL4A6 LMO4 PRICKLE2 TSPYL3 HLF MEIS3 SYNM CHRNA2
FOXF2 CBX7 MYLK SLC30A4 HOXB13 RAB6D SHISAL1 KLK4 C1orf216 SEMA3E KLKP1 HDAC9 PNCK RFPL2 SEMA3A GNAZ PGM5 EPHA7 PRUNE2 SLC45A3 KCNMB1 SLITRK3 RSPO2 EBF4 TAF9B
KLK2 TAFA1 NME4 CCK BMERB1 BCL2L2 SMTN NEFH ENC1 PPP1R12A CACNA1H PTBP2 TAFA2 SLC45A1 CHD3 SMIM43 NCALD FXYD6 NRP2 NPTXR CREG2 OLFM1 CAMK2A ARMC9 KCNQ4
KLHL42 KLHL23 YWHAH NEGR1 DPYSL3 C12orf43 NKX6-1 BEND5 ROR2 MYH11 TBR1 NELL1 KCNC2 NEUROD6 FOXF1 NCS1 SPOP MRGPRF TRMT61A KIAA0753 MARF1 POTEG EPHA5 DMWD DGKG
PLCB1 WLS LINGO1 CACNB3 MKX TOX HOXA11-AS PLPPR2 CHRM1 ACTR1A NECAB1 NELL2 KCNV1 STEAP2 TMEFF2 ANO7 LINC01926 MANBAL PDZRN3 SOBP ZER1 ACP3 RNF41 RGS4 CABP1
BRD3OS ENOX1 COL24A1 SLC17A7 TACR2 BCL9 HPSE2 CBLN2 PARVA NKX3-1 COL26A1 KCNS1 PPP1R12C TMEM268 FAM163B RGMB STON1 LINC01297 POTEM PI4KA PRKAR1B TGFB1I1 PNMA1 TSHZ3 ZC4H2
CNN1 DIPK1A FENDRR PALLD RDH11 POTEH AP2M1 CAMK2N1 NBL1 PYGB KANK2 CLIP3 ZNF358 CALD1 LINC01007 CSRP1 NT5DC3 FAM81A ZC3H12B AGAP1 FAM20B AKT3 GRIN2A RANBP3 RAB6B
CAB39L STX1A WNT5B CNTNAP2 DBN1 PLA2G2C DLGAP1-AS4 MAP1A GABBR2 PLEKHO1 KITLG PDLIM7 BASP1 CEP89 LINC01695 FOXP1 MOAP1 ACTG2 GUCY1B1 LRFN2 TMEM8B TCEAL3 CNRIP1 OCRL MPPED1
MBD5 ELAVL4 CACNG8 KCNIP3 SELENOM EML1 MCHR2 DIXDC1 GPR26 BTC TMEM35A CHN1 CKB TNFSF12 RSPO3 ADGRA1 SYN1 ANKS1A C11orf87 NR2F1-AS1 TNRC18 FAM168B MAPK10 ATXN7L3 ZNF613
DTX3 VAMP1 C3orf70 SPRYD3 SORBS1 RIMS3 LINC00507 LINC01476 ZBTB4 ILK CIDECP1 GRIN3A RBPMS BHLHA9 PRDM11 ATL1 ST8SIA1 CCDC149 NEXMIF FNBP1 RAP1A GNAQ SNAPC2 ADAM33 STUM
HECW1 SCN3B MCRIP1 PBX1 PJA2 LINC01234 ACTN1 KLK3 TSPOAP1 KIF5A ATRNL1 LMOD1 SNPH SULT4A1 ADD1 FBXO30 OR14I1 ZNF48 TMEM132D S1PR3 DENND1A AK5 ZNF775 ITPK1 FAM124A
RGS2 MEIS1 HTR1A BBS1 ADAP1 RTP1 ERC2 GALNT17 LINC02217 TCEAL4 IQSEC1 VSTM5 TCEAL1 DHX35 PCDH19 SRF BTBD2 KCNS2 PNMA8B PGBD1 KIF3C PRKCA ARRB1 REEP1 TRPC5

Transcription factor: PRDM8 (PR/SET domain 8)
